Organism: Homo sapiens
Source: miEAA, GO Annotations indirect mature

microRNAs (1):
- hsa-miR-335-5p

microRNA set: negative regulation of proteoglycan biosynthetic process (GO:1902729)
